Organism: Homo sapiens
Source: miEAA, miRTarBase mature

microRNAs (86):
- hsa-miR-6511a-5p
- hsa-miR-4659a-3p
- hsa-miR-5582-3p
- hsa-miR-421
- hsa-miR-6812-3p
- hsa-miR-511-3p
- hsa-miR-6793-3p
- hsa-miR-6798-3p
- hsa-miR-223-5p
- hsa-miR-4710
- hsa-miR-190a-3p
- hsa-miR-4640-3p
- hsa-miR-212-3p
- hsa-miR-129-5p
- hsa-miR-6880-5p
- hsa-miR-548e-3p
- hsa-miR-363-5p
- hsa-miR-4782-5p
- hsa-miR-511-5p
- hsa-miR-6516-3p
- hsa-miR-3672
- hsa-miR-6792-3p
- hsa-miR-377-5p
- hsa-miR-548a-3p
- hsa-miR-550b-2-5p
- hsa-miR-32-5p
- hsa-miR-1299
- hsa-miR-4495
- hsa-miR-7703
- hsa-miR-4423-5p
- hsa-miR-2681-5p
- hsa-miR-6086
- hsa-miR-4691-5p
- hsa-miR-411-3p
- hsa-miR-367-3p
- hsa-miR-6832-3p
- hsa-miR-4325
- hsa-miR-6749-3p
- hsa-miR-5706
- hsa-miR-1227-3p
- hsa-miR-3924
- hsa-miR-25-3p
- hsa-miR-650
- hsa-miR-5011-5p
- hsa-miR-4294
- hsa-miR-6745
- hsa-miR-2467-3p
- hsa-miR-4659b-3p
- hsa-miR-1267
- hsa-miR-1277-5p
- hsa-miR-6501-5p
- hsa-miR-1915-3p
- hsa-miR-5186
- hsa-miR-4537
- hsa-miR-4497
- hsa-miR-548ar-3p
- hsa-miR-16-1-3p
- hsa-miR-363-3p
- hsa-miR-379-3p
- hsa-miR-516b-5p
- hsa-miR-1910-3p
- hsa-miR-676-5p
- hsa-miR-6864-3p
- hsa-miR-892a
- hsa-miR-1827
- hsa-miR-92a-3p
- hsa-miR-630
- hsa-miR-367-5p
- hsa-miR-380-3p
- hsa-miR-548f-3p
- hsa-miR-3612
- hsa-miR-7159-5p
- hsa-miR-132-3p
- hsa-miR-744-3p
- hsa-miR-4709-5p
- hsa-miR-92b-3p
- hsa-miR-6830-3p
- hsa-miR-505-3p
- hsa-miR-4257
- hsa-miR-323b-3p
- hsa-miR-6875-3p
- hsa-miR-548az-3p
- hsa-miR-6764-5p
- hsa-miR-7855-5p
- hsa-miR-8055
- hsa-miR-335-5p

microRNA set: CD226
